Extracellular vesicles in the crosstalk of cardiac cells
Homo sapiens, miEAA, miRPathDB WikiPathways mature

microRNAs (27):
hsa-miR-133a-3p, hsa-miR-133b, hsa-miR-21-5p, hsa-miR-582-5p, hsa-miR-3943, hsa-miR-200a-3p, hsa-miR-425-5p, hsa-miR-548as-3p, hsa-miR-146b-5p, hsa-miR-29b-3p, hsa-miR-494-3p, hsa-miR-146a-5p, hsa-miR-26a-1-3p, hsa-miR-451a, hsa-miR-26a-2-3p, hsa-miR-223-3p, hsa-miR-200b-3p, hsa-miR-199a-3p, hsa-let-7a-5p, hsa-miR-200c-3p, hsa-miR-3671, hsa-miR-155-5p, hsa-miR-6765-5p, hsa-miR-1-3p, hsa-miR-21-3p,
hsa-miR-135a-5p, hsa-miR-133a-5p
